Organism: Homo sapiens
Source: miEAA, miRPathDB GO Molecular function mature

microRNAs (2):
hsa-miR-16-5p, hsa-miR-675-5p

microRNA set: misfolded protein binding
